Organism: Mus musculus
Source: MSigDB 2026.2.Mm, GO biological process

Members (15):
Frey1 Insig2 Grik5 Os9 Kdelr3 Hspa5 Gja1 Insig1 Erlec1 Pck1 Kdelr1 Rer1 Fkrp Akt1 Kdelr2

Gene set: GOBP_MAINTENANCE_OF_PROTEIN_LOCALIZATION_IN_ENDOPLASMIC_RETICULUM
maintenance of protein localization in endoplasmic reticulum
Exact source: GO:0035437
